Granulocytes, NA
Homo sapiens, singleCellBase

Papers: Exploring genetic interaction manifolds constructed from rich single-cell phenotypes
Tissue: NA

Markers, PMID 31395745 (4):
- LST1 (leukocyte specific transcript 1)
- CD33 (CD33 molecule)
- ITGAM (integrin subunit alpha M)
- CSF3R (colony stimulating factor 3 receptor)
